Epothilone A
Homo sapiens, DSigDB

Evidence: text mining of abstracts

Genes named with it (2):
- TUBE1 (tubulin epsilon 1): PMID 21077585, 21140905, 23287720, 22807375, 23407671, 19828208
- CDT1 (chromatin licensing and DNA replication factor 1): PMID 23583215, 21163349, 23832735, 21374643, 21374643, 21374643
